# MRF binding

Organism: Bos taurus
Source: Gene Ontology annotations
Aspect: molecular function
Evidence codes: IEA electronic annotation

Binding to Myogenic Regulatory Factor (MRF), a member of the basic Helix-Loop-Helix (bHLH) superfamily of transcription factors.

Genes annotated directly: enables, IEA (4):
CREBBP, BHLHE41, KDM1A, BHLHE40

Identifier: GO:0043426
Parent terms: is a bHLH transcription factor binding
